# RAD18

Organism: Homo sapiens
Source: miEAA, miRTarBase mature

microRNAs (37):
- hsa-let-7c-5p
- hsa-miR-221-5p
- hsa-miR-6858-5p
- hsa-miR-4689
- hsa-miR-4470
- hsa-miR-6834-5p
- hsa-miR-6831-5p
- hsa-miR-98-5p
- hsa-let-7e-5p
- hsa-miR-1226-5p
- hsa-miR-3927-3p
- hsa-miR-8073
- hsa-miR-4714-5p
- hsa-miR-1304-5p
- hsa-let-7b-5p
- hsa-miR-3128
- hsa-miR-4500
- hsa-miR-4650-3p
- hsa-miR-5583-5p
- hsa-miR-4458
- hsa-let-7g-5p
- hsa-let-7a-5p
- hsa-miR-6779-3p
- hsa-let-7f-5p
- hsa-miR-423-5p
- hsa-miR-618
- hsa-miR-3184-5p
- hsa-miR-4784
- hsa-miR-5194
- hsa-let-7i-5p
- hsa-miR-3129-3p
- hsa-miR-3150b-3p
- hsa-miR-4424
- hsa-miR-6734-5p
- hsa-miR-1914-3p
- hsa-let-7d-5p
- hsa-miR-6738-5p
